# colchicine

Organism: Homo sapiens
Source: DSigDB
Evidence: approved drug, PubChem bioassay activity

Targets (39):
- TUBB2A (tubulin beta 2A class IIa): IC50 0.5 uM; IC50 1.7 uM; IC50 2.7 uM; IC50 3.2 uM
- TUBB6 (tubulin beta 6 class V): IC50 0.5 uM; IC50 1.7 uM; IC50 2.7 uM; IC50 3.2 uM
- TUBB1 (tubulin beta 1 class VI): IC50 0.5 uM; IC50 1.7 uM; IC50 2.7 uM; IC50 3.2 uM
- TUBB (tubulin beta class I): IC50 0.5 uM; IC50 1.7 uM; IC50 2.7 uM; IC50 3.2 uM
- CYP2D6 (cytochrome P450 family 2 subfamily D member 6 (gene/pseudogene)): Potency 0.7943 uM
- TUBA4A (tubulin alpha 4a): IC50 0.5 uM; IC50 1.7 uM; IC50 2.7 uM; IC50 3.2 uM
- KLF5 (KLF transcription factor 5)
- TUBB8 (tubulin beta 8 class VIII): IC50 0.5 uM; IC50 1.7 uM; IC50 2.7 uM; IC50 3.2 uM
- ATAD5 (ATPase family AAA domain containing 5): ATAD5 Potency (uM) 0.0479658 uM; Potency 0.048 uM; Potency 0.0545 uM; ATAD5 Potency (uM) 0.117379 uM
- CYP3A4 (cytochrome P450 family 3 subfamily A member 4)
- TUBA1B (tubulin alpha 1b): IC50 0.5 uM; IC50 1.7 uM; IC50 2.7 uM; IC50 3.2 uM
- TUBA1C (tubulin alpha 1c): IC50 0.5 uM; IC50 1.7 uM; IC50 2.7 uM; IC50 3.2 uM
- TUBB2B (tubulin beta 2B class IIb): IC50 0.5 uM; IC50 1.7 uM; IC50 2.7 uM; IC50 3.2 uM
- MDM2 (MDM2 proto-oncogene)
- GMNN (geminin DNA replication inhibitor): Potency 0.0046 uM; Potency 0.0337 uM; Potency 0.0398 uM; Potency 0.0422 uM
- CXCL8 (C-X-C motif chemokine ligand 8): Potency 0.0473 uM; Potency 0.0531 uM
- MDM4 (MDM4 regulator of p53)
- ESR1 (estrogen receptor 1): Ratio Potency (uM) 0.0128773 uM; Potency 0.0153 uM; Potency 0.0427 uM; ER Potency (uM) 0.0685896 uM
- CYP2C9 (cytochrome P450 family 2 subfamily C member 9): Potency 3.1623 uM
- TUBB4A (tubulin beta 4A class IVa): IC50 0.5 uM; IC50 1.7 uM; IC50 2.7 uM; IC50 3.2 uM
- TUBB4B (tubulin beta 4B class IVb): IC50 0.5 uM; IC50 1.7 uM; IC50 2.7 uM; IC50 3.2 uM
- CYP1A2 (cytochrome P450 family 1 subfamily A member 2)
- PAX8 (paired box 8): AC50_uM 0.26 uM
- CYP2C19 (cytochrome P450 family 2 subfamily C member 19): Potency 12.5893 uM
- TUBA1A (tubulin alpha 1a): IC50 0.5 uM; IC50 1.7 uM; IC50 2.7 uM; IC50 3.2 uM
- BARD1 (BRCA1 associated RING domain 1)
- BRCA1 (BRCA1 DNA repair associated)
- CREBBP (CREB binding lysine acetyltransferase): Potency 5.0119 uM
- TUBB3 (tubulin beta 3 class III): IC50 0.5 uM; IC50 1.7 uM; IC50 2.7 uM; IC50 3.2 uM
- NR0B1 (nuclear receptor subfamily 0 group B member 1)
- RORC (RAR related orphan receptor C): Potency 0.1188 uM; Potency 0.3349 uM
- TDP1 (tyrosyl-DNA phosphodiesterase 1): Potency 0.0164 uM; Potency 0.0473 uM; Potency 0.0668 uM; Potency 0.1884 uM
- AR (androgen receptor): Ratio Potency (uM) 0.00837973 uM; Ratio Potency (uM) 0.0171721 uM; Potency 0.0601 uM; Ratio Potency (uM) 0.0674001 uM
- TUBA3C (tubulin alpha 3c): IC50 0.5 uM; IC50 1.7 uM; IC50 2.7 uM; IC50 3.2 uM
- STK33 (serine/threonine kinase 33)
- NFE2L2 (NFE2 like bZIP transcription factor 2): Ratio Potency (uM) 0.029847 uM; Ratio Potency (uM) 0.0364132 uM; Ratio Potency (uM) 0.0381006 uM; Potency 0.075 uM
- NR1H4 (nuclear receptor subfamily 1 group H member 4)
- VDR (vitamin D receptor)
- TUBA3E (tubulin alpha 3e): IC50 0.5 uM; IC50 1.7 uM; IC50 2.7 uM; IC50 3.2 uM
